Organism: Homo sapiens
Source: Gene Ontology annotations
Aspect: molecular function
Evidence codes: IBA biological aspect of ancestor; IDA direct assay; IEA electronic annotation

Genes annotated directly (1):
- SMPD4: enables, IDA PMID:16517606; IDA PMID:25180167; IEA; IBA

GO term: sphingomyelin phosphodiesterase D activity
Catalysis of the reaction: H2O + sphingomyelin = ceramide 1-phosphate + choline + H+.
Identifier: GO:0050290
Parent terms: is a sphingomyelin phosphodiesterase activity
